Disease: hereditary spastic paraplegia 6
Species: Homo sapiens
Database: Rat Genome Database disease ontology annotations
Description: A hereditary spastic paraplegia that is usually characterized by rapidly progressive and severe spastic paraplegia and has material basis in mutation in the NIPA1 gene on chromosome 15q11.2.
Identifier: DOID:0110811
Synonyms: autosomal dominant familial spastic paraplegia type 3; autosomal dominant spastic paraplegia 6; autosomal dominant spastic paraplegia type 6; familial spastic paraplegia, autosomal dominant 3; FSP3; NIPA1-related condition
Parent terms: is a autosomal dominant disease; is a hereditary spastic paraplegia
Evidence codes: EXP inferred from experiment; IAGP association of genotype and phenotype

Genes annotated directly (1):
- NIPA1 (NIPA magnesium transporter 1): EXP from CTD; IAGP from ClinVar; IAGP from OMIM; 6 more
